Disease: combined oxidative phosphorylation deficiency 16
Species: Xenopus laevis
Database: Alliance of Genome Resources disease annotations
Description: A combined oxidative phosphorylation deficiency that has material basis in homozygous or compound heterozygous mutation in the MRPL44 gene on chromosome 2q36.1.
Identifier: DOID:0111469
Synonyms: COXPD16; infantile hypertrophic cardiomyopathy due to MRPL44 deficiency
Parent terms: is a autosomal recessive disease; is a combined oxidative phosphorylation deficiency
Evidence codes: IEA electronic annotation

Associated genes (1):
- mrpl44.S (mitochondrial ribosomal protein L44 S homeolog): implicated via orthology, IEA based on MRPL44 (Hsa)
